Acephalic spermatozoa
Homo sapiens, Human Phenotype Ontology gene annotations

Spermatozoa with very small cranial ends devoid of any nuclear material, that is, lacking a typical sperm head.

Identifier: HP:0012869
Parent terms: is a Abnormal sperm head morphology

Genes with this phenotype in their diseases (7):
- TSGA10 (testis specific 10): spermatogenic failure 26 (OMIM:617961, 1/1)
- SUN5 (Sad1 and UNC84 domain containing 5): spermatogenic failure 16 (OMIM:617187, 8/8); Male infertility due to acephalic spermatozoa (ORPHA:529970, very frequent)
- PMFBP1 (polyamine modulated factor 1 binding protein 1): spermatogenic failure 31 (OMIM:618112, 2/2); Male infertility due to acephalic spermatozoa (ORPHA:529970, very frequent)
- SPACA1 (sperm acrosome associated 1): spermatogenic failure 85 (OMIM:620490, 1/1)
- ACTL7A (actin like 7A): spermatogenic failure 86 (OMIM:620499, 1/1)
- BRDT (bromodomain testis associated): spermatogenic failure 21 (OMIM:617644, 1/1)
- CEP112 (centrosomal protein 112): spermatogenic failure 44 (OMIM:619044, 2/2)
